microRNA set: Pediatric osteosarcoma
Species: Homo sapiens
Database: miEAA, MNDR precursor

microRNAs (2):
- hsa-mir-214
- hsa-mir-340
